# Familial Atypical Mole Melanoma Syndrome

Organism: Homo sapiens
Source: DisGeNET, curated associations
Class: Neoplastic Process

Associated genes (11):
- CDKN2A (cyclin dependent kinase inhibitor 2A): score 0.40; ORPHANET; 1 papers
- MC1R (melanocortin 1 receptor): score 0.31; ORPHANET; 2 papers
- CDK4 (cyclin dependent kinase 4): score 0.30; ORPHANET; 1 papers
- CDKN2B (cyclin dependent kinase inhibitor 2B): score 0.30; ORPHANET; 0 papers
- MGMT (O-6-methylguanine-DNA methyltransferase): score 0.30; ORPHANET; 1 papers
- MITF (melanocyte inducing transcription factor): score 0.30; ORPHANET; 1 papers
- TERT (telomerase reverse transcriptase): score 0.30; ORPHANET; 1 papers
- BAP1 (BRCA1 associated deubiquitinase 1): score 0.30; ORPHANET; 1 papers
- POT1 (protection of telomeres 1): score 0.30; ORPHANET; 2 papers
- TERF2IP (TERF2 interacting protein): score 0.30; ORPHANET; 1 papers
- ACD (ACD shelterin complex subunit and telomerase recruitment factor): score 0.30; ORPHANET; 1 papers

UMLS: C2314896
